Organism: Arabidopsis thaliana
Source: Gene Ontology annotations
Aspect: cellular component
Evidence codes: IDA direct assay

Genes annotated directly (3):
- AT4G01150 (CURVATURE THYLAKOID 1A-like protein): located in, IDA PMID:23839788
- PSI-P (photosystem I P subunit): located in, IDA PMID:23839788
- AT5G08050 (wiskott-aldrich syndrome family protein, putative (DUF1118)): located in, IDA PMID:27600538

GO term: granal stacked thylakoid
Appressed thylakoid membranes that are part of a granum (stacked regions). A characteristic of these appressed regions is the preferential localization of photosystem II.
Identifier: GO:0009515
Synonyms: chloroplast stacked thylakoid
Parent terms: is a chloroplast thylakoid; part of granum
